microRNA set: regulation of hematopoietic progenitor cell differentiation (GO:1901532)
Species: Rattus norvegicus
Database: miEAA, GO Annotations indirect mature

microRNAs (4):
rno-miR-29a-3p, rno-miR-203a-3p, rno-miR-29b-3p, rno-miR-150-5p
